TRICHOMONAS VAGINALIS (finding)
Homo sapiens, DisGeNET, all sources

UMLS: C1962942
Class: Disease or Syndrome

Score below 0.1, mostly text-mined (56):
CXCL8, ACTB, CTSL, TLR4, TNF, ACTN2, ADA, AKT1, CDK1, LTB4R, CRK, MAPK14, CYBB, FN1, HSPA4, IL1B, IL6, IL10, MAX, MT-CO2, PNP, PIK3CA, PIK3CB, PIK3CD, PIK3CG,
PLG, POLD1, MAPK1, TLR2, TPI1, WNT2, ZNF236, AIMP2, SNAP23, GRAP2, PPIP5K1, RIDA, CPQ, AHSA1, GABARAPL2, GABARAPL1, RNF19A, POLDIP2, TLR9, PSPC1, CCL28, NLRP3, ERVK-7, ERVK-8, ERVK-10,
ERVK-9, ERVK-21, ERVK-18, ERVK-25, ERVK-24, ERVK-19
